Organism: Homo sapiens
Source: CellMarker 2.0
Tissue: Undefined
Condition: normal

Marker genes (3):
- CD34 (CD34 molecule): experiment (PMID 31907413)
- THY1 (Thy-1 cell surface antigen): reported as CD90; experiment (PMID 31907413)
- VECAD: experiment (PMID 31907413)

Cell type: Haematopoietic progenitor cell, Undefined
Papers: Multipotent RAG4+ progenitors emerge directly from haemogenic endothelium in human pluripotent stem cell-derived haematopoietic organoids. Nature cell biology 2020 (PMID 31907413)
